Therapeutic Target Database, successful target

Drugs by highest clinical status
Approved: Tasimelteon (agonist); Ramelteon (modulator)
Phase 3: VLB-01 (modulator)
Investigative: N-(3-Benzooxazol-7-yl-propyl)-butyramide (inhibitor); N-(3-Benzooxazol-7-yl-propyl)-propionamide (inhibitor); N-[3-(2-Ethyl-benzooxazol-7-yl)-propyl]-acetamide (inhibitor); N-(3-Benzooxazol-7-yl-propyl)-acetamide (inhibitor); N-(2,3,4,9-Tetrahydro-1H-carbazol-3-yl)-acetamide (inhibitor); 5-methoxycarbonylamino-N-acetyltryptamine (inhibitor); N-(3-(2-ethoxy-5-methoxyphenyl)propyl)acetamide (inhibitor); Beta-methylmelatonin (inhibitor); UCM-454 (inhibitor); N-(3-(4-hydroxy-3-methoxyphenyl)propyl)acetamide (inhibitor); N-(3-(5-methoxy-2-propoxyphenyl)propyl)acetamide (inhibitor); N-(3-(3-methoxyphenyl)propyl)propionamide (inhibitor); N-(3-(2-hydroxy-5-methoxyphenyl)propyl)acetamide (inhibitor); N-(2-(5-methoxybenzofuran-3-yl)ethyl)acetamide (inhibitor); Beta,beta-dimethylmelatonin (inhibitor); N-(3-(3-methoxyphenyl)propyl)acetamide (inhibitor); N-(3-(3-methoxyphenyl)-3-phenylallyl)acetamide (inhibitor); N-(3-(2,5-dimethoxyphenyl)propyl)acetamide (inhibitor); 2-iodo-melatonin (inhibitor)

Function: Likely to mediate the reproductive and circadian actions of melatonin. The activity of this receptor is mediated by pertussis toxin sensitive G proteins that inhibit adenylate cyclase activity. High affinity receptor for melatonin.
Class: GPCR rhodopsin
Synonyms: Mel1b receptor; Mel1b melatonin receptor; Mel-1B-R
Gene: MTNR1B
Target: Melatonin receptor type 1B (MTNR1B)
